Phenotype: Cleft lower lip
Species: Homo sapiens
Database: Human Phenotype Ontology gene annotations
Description: A gap in the lower lip.
Identifier: HP:0010281
Synonyms: Cleft of the lower lip; Lower labial cleft
Parent terms: is a Abnormal lower lip morphology; is a Cleft lip

Genes with this phenotype in their diseases (1):
- PIGL (phosphatidylinositol glycan anchor biosynthesis class L): CHIME syndrome (OMIM:280000, 1/2)
